# ifi16

Organism: Homo sapiens
Source: Harmonizome dataset GeneRIF Biological Term Annotations
Set type: biological term
Association: gene-biological term associations from literature-supported statements describing functions of genes
Measurement: association by literature curation

interferon, gamma-inducible protein 16. This gene encodes a member of the HIN-200 (hematopoietic interferon-inducible nuclear antigens with 200 amino acid repeats) family of cytokines. The encoded protein contains domains involved in DNA binding, transcriptional regulation, and protein-protein interactions. The protein localizes to the nucleoplasm and nucleoli, and interacts with p53 and retinoblastoma-1. It modulates p53 function, and inhibits cell growth in the Ras/Raf signaling pathway. Alternatively spliced transcript variants encoding different isoforms have been found for this gene. [provided by RefSeq, Apr 2011] (NCBI Entrez Gene Database, 3428)

Genes (17):
NLRP3, TERT, NME1, ERBB2, ATM, DLK1, AR, STAT3, TP53, PRKAB1, AIM2, CASP1, NBN, MYC, ICAM1, WT1, IFI16
